GO term: positive regulation of neurotrophin production
Species: Homo sapiens
Database: Gene Ontology annotations
Description: Any process that activates or increases the frequency, rate, or extent of production of a neurotrophin.
Identifier: GO:0032901
Synonyms: up regulation of neurotrophin production; up-regulation of neurotrophin production; upregulation of neurotrophin production
Parent terms: is a regulation of neurotrophin production; is a positive regulation of multicellular organismal process
Regulates: positively regulates neurotrophin production
Aspect: biological process
Evidence codes: ISS sequence or structural similarity

Genes annotated directly (1):
- HAP1 (huntingtin associated protein 1): involved in, ISS
